Set: regulation of extent of cell growth
Species: Homo sapiens
Database: Harmonizome dataset GO Biological Process Annotations 2025
Description: Any process that modulates the extent of cell growth. (Gene Ontology, GO_0061387)
Link: http://amigo.geneontology.org/amigo/term/GO:0061387
Set type: biological process
Association: gene-biological process associations from curated gene annotations
Measurement: association by literature curation

Genes (9):
- SIN3A (SIN3 transcription regulator family member A)
- GSK3B (glycogen synthase kinase 3 beta)
- APOE (apolipoprotein E)
- NRCAM (neuronal cell adhesion molecule)
- ABL1 (ABL proto-oncogene 1, non-receptor tyrosine kinase)
- OLFM1 (olfactomedin 1)
- CLASP2 (cytoplasmic linker associated protein 2)
- CTTN (cortactin)
- DNM2 (dynamin 2)
